Organism: Homo sapiens
Source: Probes & Drugs

Targets (6):
- TP53RK (TP53 regulating kinase): inhibitor; biochemical pActivity 5.66
- DYRK1A (dual specificity tyrosine phosphorylation regulated kinase 1A): inhibitor; biochemical pActivity 5.96
- CSNK2A2 (casein kinase 2 alpha 2): inhibitor; biochemical pActivity 7.25
- CSNK2A3 (casein kinase 2 alpha 3): inhibitor; biochemical pActivity 7.24
- PIK3CG (phosphatidylinositol-4,5-bisphosphate 3-kinase catalytic subunit gamma): inhibitor; biochemical pActivity 6.22
- CSNK2A1 (casein kinase 2 alpha 1): inhibitor; biochemical pActivity 7.24

Compound: RO4613269-000
